PMC4115674 F1
Homo sapiens, Enrichr library PFOCR Pathways 2023

Study: PMC4115674
Set type: genes read from a pathway figure of a published paper
Resource: https://pfocr.wikipathways.org/

Genes (9):
- SPRED1 (sprouty related EVH1 domain containing 1)
- NF1 (neurofibromin 1)
- SOS1 (SOS Ras/Rac guanine nucleotide exchange factor 1)
- BRAF (B-Raf proto-oncogene, serine/threonine kinase)
- CBL (Cbl proto-oncogene)
- NRAS (NRAS proto-oncogene, GTPase)
- SHOC2 (SHOC2 leucine rich repeat scaffold protein)
- GRB2 (growth factor receptor bound protein 2)
- CS (citrate synthase)
